mitochondrial complex III deficiency nuclear type 2
Danio rerio, Alliance of Genome Resources disease annotations

A mitochondrial metabolism disease characterized by motor disability, with ataxia, apraxia, dystonia, and dysarthria, associated with necrotic lesions throughout the brain and has material basis in mutation in the TTC19 gene on chromosome 17. It has an autosomal recessive inheritance pattern.

Identifier: DOID:0060351
Synonyms: MC3DN2
Parent terms: is a mitochondrial complex III deficiency
Evidence codes: IEA electronic annotation

Associated genes (1):
- ttc19 (tetratricopeptide repeat domain 19): implicated via orthology, IEA based on TTC19 (Hsa), Ttc19 (Dme)
